Organism: Rattus norvegicus
Source: MSigDB C2, Enrichment Map gene sets
Note: members projected from human orthologs

Genes (5):
Egf, Nrg1, Egfr, Ube2d1, Erbb3

Pathway: BIOCARTA_ERBB3_PATHWAY
